Organism: Homo sapiens
Source: Alliance of Genome Resources disease annotations
Evidence codes: IAGP association of genotype and phenotype; IEA electronic annotation

Associated genes (5):
- GRB10 (growth factor receptor bound protein 10): implicated via orthology, IEA based on Grb10 (Mmu)
- H19 (H19 imprinted maternally expressed transcript): implicated, IAGP
- HMGA2 (high mobility group AT-hook 2): implicated, IAGP | implicated via orthology, IEA based on Hmga2 (Mmu)
- IGF2 (insulin like growth factor 2): implicated, IAGP
- PLAG1 (PLAG1 zinc finger): implicated, IAGP

Disease: Silver-Russell syndrome
A physical disorder that is characterized by severe intrauterine growth retardation, poor postnatal growth, craniofacial features such as a triangular shaped face and a broad forehead, body asymmetry, and a variety of minor malformations.
Identifier: DOID:14681
Synonyms: RSS; Silver Russell dwarfism; SRS
Parent terms: is a chromosomal disease; is a physical disorder; is a syndrome; is a Multiple Abnormalities; is a Dwarfism; is a Craniofacial Abnormalities
